AmrZ iModulon
Pseudomonas aeruginosa PAO1, iModulonDB, dataset precise364

Regulator: AmrZ or AlgR
Function: Exopolysaccharide biosynthesis
Category: Structural Components
Overlap with the known regulon: precision 21%, recall 65%
Method: independent component analysis of an RNA expression compendium
Expression variance explained: 0.49%

Member genes:
- PA0027: hypothetical protein [Post-translational modification, protein turnover,and chaperones]
- PA0028: hypothetical protein
- PA0169: hypothetical protein [Signal transduction mechanisms]
- PA0170: hypothetical protein [Function unknown]
- PA0171: hypothetical protein
- PA0172: hypothetical protein [Transcription]
- PA0359: hypothetical protein [Function unknown]
- PA0391: hypothetical protein [Function unknown]
- PA0602: ABC transporter [Amino acid transport and metabolism]
- PA0951a: hypothetical protein
- PA0952: hypothetical protein
- pslB (PA2232): biofilm formation protein PslB [Carbohydrate transport and metabolism]
- pslD (PA2234): biofilm formation protein PslD [Cell wall/membrane/envelope biogenesis]
- pslE (PA2235): biofilm formation protein PslE [Cell cycle control, cell division, chromosome partitioning]
- pslF (PA2236): biofilm formation protein PslF [Cell wall/membrane/envelope biogenesis]
- pslG (PA2237): biofilm formation protein PslG [Carbohydrate transport and metabolism]
- pslH (PA2238): biofilm formation protein PslH [Cell wall/membrane/envelope biogenesis]
- pslI (PA2239): biofilm formation protein PslI [Cell wall/membrane/envelope biogenesis]
- pslJ (PA2240): biofilm formation protein PslJ [Cell wall/membrane/envelope biogenesis]
- PA2436: hypothetical protein
- PA2440: hypothetical protein [Carbohydrate transport and metabolism]
- PA2441: hypothetical protein
- PA2560: hypothetical protein
- PA2761: hypothetical protein
- pelE (PA3060): pellicle/biofilm biosynthesis protein PelE [Energy production and conversion]
- pelC (PA3062): pellicle/biofilm biosynthesis outer membrane protein PelC [Function unknown]
- pelB (PA3063): pellicle/biofilm biosynthesis protein PelB [Function unknown]
- pelA (PA3064): hypothetical protein [Function unknown]
- PA3091: hypothetical protein [Amino acid transport and metabolism]
- truA (PA3114): tRNA pseudouridine synthase A [Translation, ribosomal structure and biogenesis]
- fimV (PA3115): motility protein FimV [Cell motility]
- PA3116: aspartate-semialdehyde dehydrogenase [Amino acid transport and metabolism]
- PA3386: hypothetical protein [Function unknown]
- PA3762: hypothetical protein [Function unknown]
- PA3865a: hypothetical protein
- pctC (PA4307): chemotactic transducer PctC [Cell motility]
- PA4365: transporter [Function unknown]
- PA4523: hypothetical protein [Function unknown]
- pilA (PA4525): type 4 fimbrial protein PilA [Cell motility]
- fimU (PA4550): type 4 fimbrial biogenesis protein FimU [Cell motility]
- pilV (PA4551): type 4 fimbrial biogenesis protein PilV [Cell motility]
- pilW (PA4552): type 4 fimbrial biogenesis protein PilW [Cell motility]
- pilX (PA4553): type 4 fimbrial biogenesis protein PilX [Cell motility]
- PA4616: C4-dicarboxylate-binding protein [Carbohydrate transport and metabolism]
- PA4624: hypothetical protein [Intracellular trafficking, secretion, and vesicular transport]
- PA4625: hypothetical protein [Intracellular trafficking, secretion, and vesicular transport]
- PA4683: hypothetical protein
- cbpA (PA4704): cAMP-binding protein A [Signal transduction mechanisms]
- PA5033: hypothetical protein
- pilN (PA5043): type 4 fimbrial biogenesis protein PilN [Cell motility]
- pilM (PA5044): type 4 fimbrial biogenesis protein PilM [Cell motility]
- PA5139: hypothetical protein [Amino acid transport and metabolism]
